Compound: apigenin
Species: Homo sapiens
Database: DSigDB
Evidence: Therapeutic Target Database

Inhibitor (7):
AKR1B1, CYP1B1, HSD17B1, CSNK2A1, CDK6, CYP19A1, AR
